Organism: Homo sapiens
Source: Harmonizome dataset GO Biological Process Annotations 2023
Set type: biological process
Association: gene-biological process associations from curated gene annotations
Measurement: association by literature curation

Genes (18):
- BBS4 (Bardet-Biedl syndrome 4)
- C2CD3 (C2 domain containing 3 centriole elongation regulator)
- CCDC14 (coiled-coil domain containing 14)
- CEP131 (centrosomal protein 131)
- CEP192 (centrosomal protein 192)
- CEP250 (centrosomal protein 250)
- CEP83 (centrosomal protein 83)
- CSNK1D (casein kinase 1 delta)
- DCTN2 (dynactin subunit 2)
- GOLGB1 (golgin B1)
- HOOK3 (hook microtubule tethering protein 3)
- KIAA0753 (KIAA0753)
- MBD1 (methyl-CpG binding domain protein 1)
- NUDCD3 (NudC domain containing 3)
- PIBF1 (progesterone immunomodulatory binding factor 1)
- SNX10 (sorting nexin 10)
- SPAG5 (sperm associated antigen 5)
- STIL (STIL centriolar assembly protein)

Gene list: protein localization to centrosome
A process in which a protein is transported to, or maintained at, the centrosome. (Gene Ontology, GO_0071539)
Link: http://amigo.geneontology.org/amigo/term/GO_0071539
